psoriasis
Mus musculus, Mouse Genome Informatics, Mammalian Phenotype annotations of single-gene genotypes

chronic skin lesions characterized by inflammation and silvery-scaly patches

Identifier: MP:0001193
Parent terms: is a abnormal skin condition

Genes whose perturbation gives this phenotype (11):
- Card14 (caspase recruitment domain family, member 14): Card14<em9Lutzy>/Card14<+> PMID:29689250; Card14<em2Tshu>/Card14<+> PMID:29980436; Card14<em3Tshu>/Card14<+> PMID:29980436
- Cdsn (corneodesmosin): Cdsn<tm1Mmat>/Cdsn<tm1Mmat> PMID:18436651
- Il17c (interleukin 17C): Il17c<tm1Lex>/Il17c<tm1Lex> PMID:21993848
- Il17ra (interleukin 17 receptor A): Il17ra<tm1.2Kurs>/Il17ra<tm1.2Kurs> PMID:22951726
- Il17re (interleukin 17 receptor E): Il17re<tm1Lex>/Il17re<tm1Lex> PMID:21993848
- Il1rn (interleukin 1 receptor antagonist): Il1rn<tm1Nick>/Il1rn<tm1Nick> PMID:15086551
- Il36rn (interleukin 36 receptor antagonist): Il36rn<tm1Kopf>/Il36rn<tm1Kopf> PMID:23064362
- Itgb2 (integrin beta 2): Itgb2<tm1Bay>/Itgb2<tm1Bay> PMID:14634077; Itgb2<tm1Bay>/Itgb2<tm1Bay> PMID:12819024; Itgb2<tm1Bay>/Itgb2<tm2Bay> PMID:12819024
- Lrig1 (leucine-rich repeats and immunoglobulin-like domains 1): Lrig1<tm1Ita>/Lrig1<tm1Ita> PMID:12067728
- N4bp1 (NEDD4 binding protein 1): N4bp1<tm1.2Vmd>/N4bp1<tm1.2Vmd> PMID:32971525
- Ptpn6 (protein tyrosine phosphatase, non-receptor type 6): Ptpn6<m1Amgn>/Ptpn6<m1Amgn> PMID:19419305
